GO term: telomere tethering at nuclear periphery
Species: Arabidopsis thaliana
Database: Gene Ontology annotations
Description: The process in which a telomere is maintained in a specific location at the nuclear periphery.
Identifier: GO:0034398
Parent terms: is a telomere localization
Child terms with annotated genes: meiotic telomere tethering at nuclear periphery (2)
Aspect: biological process
Evidence codes: IBA biological aspect of ancestor

Genes annotated directly: involved in, IBA (4):
AT1G10390, AT1G59660, AT1G63540, SAR1

Further genes annotated to more specific terms (2):
SUN2, SUN1
